cellular response to estradiol stimulus
Gallus gallus, Gene Ontology annotations

Any process that results in a change in state or activity of a cell (in terms of movement, secretion, enzyme production, gene expression, etc.) as a result of stimulus by estradiol, a C18 steroid hormone hydroxylated at C3 and C17 that acts as a potent estrogen.

Identifier: GO:0071392
Synonyms: cellular response to E2 stimulus
Parent terms: is a response to estradiol; is a cellular response to lipid; is a cellular response to oxygen-containing compound
Aspect: biological process
Evidence codes: IBA biological aspect of ancestor; IEA electronic annotation; ISS sequence or structural similarity

Genes annotated directly (5):
- MYOD1 (myogenic differentiation 1): involved in, IEA; ISS
- POU4F1 (POU class 4 homeobox 1): involved in, IEA; ISS
- NRIP1 (nuclear receptor interacting protein 1): involved in, IBA; IEA
- GPER1 (G protein-coupled estrogen receptor 1): involved in, IBA; IEA
- MYOG (myogenin): involved in, IEA; ISS

Genes annotated directly: involved in, IEA (10):
- CRHBP (corticotropin releasing hormone binding protein)
- ESR2 (estrogen receptor 2)
- ZNF703 (zinc finger protein 703)
- NCOA3 (nuclear receptor coactivator 3)
- EGFR (epidermal growth factor receptor)
- LCOR (ligand dependent nuclear receptor corepressor)
- RAMP3 (receptor activity modifying protein 3)
- SFRP1 (secreted frizzled related protein 1)
- ESR1 (estrogen receptor 1)
- FAM210B (family with sequence similarity 210 member B)
